# Ras GTPase binding (GO:0017016)

Organism: Caenorhabditis elegans
Source: WormEnrichr library GO Molecular Function 2018
Set type: genes annotated to a Gene Ontology molecular function

Genes (54):
- par-6 (Partitioning defective protein 6)
- tbck-1 (TBC domain-containing protein kinase-like protein)
- cnt-1 (ANK_REP_REGION domain-containing protein;Arf-GAP with coiled-coil, ANK repeat and PH domain-containing protein 2;Truncated cnt-1)
- M01F1.9 (Arrestin_N domain-containing protein)
- C09G1.4 (uncharacterized protein)
- Y25C1A.7 (Protein YIPF;Yip1 domain-containing protein)
- tbc-18 (RUN and TBC1 domain-containing protein 3)
- ric-19 (Resistance to inhibitors of cholinesterase protein 19)
- tir-1 (ADP-ribosyl cyclase/cyclic ADP-ribose hydrolase;NAD(+) hydrolase tir-1;Sterile alpha and TIR motif-containing protein 1)
- rme-6 (Receptor-mediated endocytosis protein 6)
- tbc-17 (CRC domain-containing protein;Rab-GAP TBC domain-containing protein)
- W05B10.4 (Ras-associating domain-containing protein)
- eat-17 (Rab GTPase-activating protein eat-17)
- tbc-9 (Rab-GAP TBC domain-containing protein)
- rfip-1 (FIP-RBD domain-containing protein)
- rund-1 (RUN domain-containing protein)
- ced-12 (Cell death abnormality protein 12)
- unc-10 (Rab-3-interacting molecule unc-10)
- unc-89 (Muscle M-line assembly protein unc-89)
- tbc-6 (Growth hormone-regulated TBC protein 6)
- R06F6.8 (Guanine nucleotide exchange factor subunit R06F6.8)
- ran-5 (RanBD1 domain-containing protein)
- lin-45 (Raf homolog serine/threonine-protein kinase)
- xpo-3 (Exportin-T)
- ggtb-1 (putative geranylgeranyl transferase type-2 subunit beta)
- tom-1 (Lethal giant larvae homologue 2 domain-containing protein;V-SNARE coiled-coil homology domain-containing protein)
- tbc-12 (Rab-GAP TBC domain-containing protein)
- dgk-1 (Diacylglycerol kinase)
- tbc-10 (Rab-GAP TBC domain-containing protein)
- lgl-1 (Lethal giant larvae homologue 2 domain-containing protein)
- vps-52 (Vacuolar protein sorting-associated protein 52 homolog)
- gop-1 (Protein CLEC16A homolog)
- tbc-11 (Rab GTPase-activating protein tbc-11)
- npp-16 (Nuclear pore complex protein npp-16)
- tbc-19 (TBC1 domain family member 2B)
- tbc-8 (Rab GTPase-activating protein tbc-8)
- rhgf-2 (DH domain-containing protein)
- rme-4 (UDENN domain-containing protein)
- tbc-14 (TBC1 domain family member 15)
- tbc-16 (Rab-GAP TBC domain-containing protein)
- syd-1 (Rho GTPase-activating protein syd-1)
- cccp-1 (CARD domain-containing protein)
- tbc-13 (TBC1 domain family member 13)
- tbc-3 (Rab-GAP TBC domain-containing protein)
- tbc-2 (PH domain-containing protein)
- unc-73 (CRAL-TRIO domain-containing protein;DH domain-containing protein;Rho guanine nucleotide exchange factor 26;Triple functional domain protein)
- lin-10 (Protein lin-10)
- plc-1 (1-phosphatidylinositol 4,5-bisphosphate phosphodiesterase epsilon-1;Phosphoinositide phospholipase C)
- tbc-20 (Rab-GAP TBC domain-containing protein)
- rbg-1 (Rab3 GTPase-activating protein catalytic subunit)
- npp-9 (Nuclear Pore complex Protein)
- soc-2 (Leucine-rich repeat protein soc-2)
- ehbp-1 (EH domain-binding protein 1)
- rbg-3 (Rab-GAP TBC domain-containing protein)
